# abnormal CD4-positive, CD25-positive, alpha-beta regulatory T cell number

Organism: Mus musculus
Source: Mouse Genome Informatics, Mammalian Phenotype annotations of single-gene genotypes

any anomaly in the number of the CD4-positive, CD25-positive T cell subset which regulates overall immune responses as well as the responses of other T cell subsets through direct cell-cell contact and cytokine release

Genes whose perturbation gives this phenotype (1):
- Colgalt2 (collagen beta(1-O)galactosyltransferase 2): Colgalt2<tm1.1Hwei>/Colgalt2<tm1.1Hwei> PMID:30355948

Further genes annotated to more specific terms (46):
Ptpn6, Zap70, Spred1, Krt1, Arhgef1, Pclaf, Batf, Ikbkb, Itk, Foxp3, Sik3, Pax5, Ltn1, Cd27, Cog6, Gm5148, Dcaf15, C9orf72, Duoxa2, Ncf2, Siglecg, Card11, Pepd, Dph6, Mmp20,
Pik3r1, Tap1, Ikzf1, Nup210, Il27, Sack1h, Arpc1b, Foxn4, Gmds, Bach2, Elmo1, Il2, Zscan10, Hbs1l, Themis, Rasgrp1, Diaph1, Cttnbp2, Cd22, Cd38, Lair1

Identifier: MP:0012773
Parent terms: is a abnormal regulatory T cell number; is a abnormal CD4-positive, alpha-beta T cell number; is a abnormal CD4-positive, CD25-positive, alpha-beta regulatory T cell morphology
Child terms with annotated genes: increased CD4-positive, CD25-positive, alpha-beta regulatory T cell number (33); decreased CD4-positive, CD25-positive, alpha-beta regulatory T cell number (18); abnormal memory CD4-positive, CD25-positive, alpha-beta regulatory T cell number (10); abnormal KLRG1-positive CD4-positive, CD25-positive, alpha-beta regulatory T cell number (7)
